cotinine
Homo sapiens, Harmonizome dataset GeneRIF Biological Term Annotations

Set type: biological term
Association: gene-biological term associations from literature-supported statements describing functions of genes
Measurement: association by literature curation

Genes (10):
- CHRFAM7A (CHRNA7 (exons 5-10) and FAM7A (exons A-E) fusion)
- CHRNA5 (cholinergic receptor nicotinic alpha 5 subunit)
- CHRNB2 (cholinergic receptor nicotinic beta 2 subunit)
- CHRNB3 (cholinergic receptor nicotinic beta 3 subunit)
- CLDN14 (claudin 14)
- CYP1A1 (cytochrome P450 family 1 subfamily A member 1)
- CYP2A6 (cytochrome P450 family 2 subfamily A member 6)
- CYP2B6 (cytochrome P450 family 2 subfamily B member 6)
- GSTT1 (glutathione S-transferase theta 1)
- OPRM1 (opioid receptor mu 1)
